Phenotype: pronephric glomerulus morphogenesis
Species: Danio rerio
Database: ZFIN single-gene phenotypes, by affected structure or process
Description: The process in which the anatomical structures of the pronephric glomerulus are generated and organized. The pronephric glomerulus is part of the pronephric nephron and is restricted to one body segment.
Identifier: GO:0035775
Parent terms: is a glomerulus morphogenesis; part of pronephric glomerulus development
Aspect: biological process

Genes whose perturbation gives this phenotype (9):
- podxl (podocalyxin-like): (decreased process quality) AB + MO2-podxl ZDB-PUB-140101-5; (decreased process quality) AB + MO1-podxl ZDB-PUB-140101-5
- tdgf1 (teratocarcinoma-derived growth factor 1): (process quality) tdgf1<tz257/tz257> ZDB-PUB-130726-15
- tnnt2a (troponin T type 2a (cardiac)): (process quality) li1Tg + MO1-tnnt2a ZDB-PUB-140924-1
- tbx16 (T-box transcription factor 16): (process quality) tbx16<b104/b104> ZDB-PUB-130726-15
- wt1a (WT1 transcription factor a): (arrested) li1Tg + MO2-wt1a ZDB-PUB-140712-2
- abrab (actin binding Rho activating protein b): (process quality) li1Tg + MO1-abrab ZDB-PUB-130905-7
- tbxta (T-box transcription factor Ta): (process quality) tbxta<b195/b195> ZDB-PUB-130726-15; (process quality) tbxta<tc41/tc41> ZDB-PUB-130726-15
- osr1 (odd-skipped related transcription factor 1): (disrupted) AB/TU + MO2-osr1 ZDB-PUB-140513-160
- apol1 (apolipoprotein L1): (decreased process quality) AB + MO3-apol1 ZDB-PUB-160504-7; (decreased process quality) li4Tg + MO3-apol1 ZDB-PUB-160504-7; (decreased process quality) li4Tg + MO4-apol1 ZDB-PUB-160504-7; 1 more
